microRNA set: extracellular space
Species: Homo sapiens
Database: miEAA, miRPathDB GO Cellular component mature

microRNAs (43):
- hsa-miR-1-3p
- hsa-miR-6875-5p
- hsa-miR-760
- hsa-miR-133a-3p
- hsa-miR-214-3p
- hsa-miR-8053
- hsa-miR-100-5p
- hsa-miR-324-5p
- hsa-miR-3126-5p
- hsa-miR-186-5p
- hsa-miR-193b-3p
- hsa-miR-34a-5p
- hsa-miR-16-5p
- hsa-miR-29a-3p
- hsa-miR-920
- hsa-miR-451a
- hsa-miR-133b
- hsa-miR-3663-3p
- hsa-miR-493-3p
- hsa-miR-30a-5p
- hsa-miR-324-3p
- hsa-miR-218-5p
- hsa-miR-195-5p
- hsa-miR-877-3p
- hsa-miR-222-3p
- hsa-miR-5591-5p
- hsa-miR-935
- hsa-miR-1296-5p
- hsa-miR-125b-5p
- hsa-miR-6726-5p
- hsa-miR-9-5p
- hsa-miR-15b-5p
- hsa-miR-331-3p
- hsa-miR-4300
- hsa-miR-3200-3p
- hsa-miR-4468
- hsa-miR-484
- hsa-miR-17-3p
- hsa-miR-124-3p
- hsa-miR-155-5p
- hsa-miR-615-3p
- hsa-miR-744-5p
- hsa-miR-29b-3p
